Organism: Caenorhabditis elegans
Source: Gene Ontology annotations
Aspect: biological process
Evidence codes: IBA biological aspect of ancestor; IC inferred by curator; IEA electronic annotation; ISS sequence or structural similarity

Genes annotated directly (22):
- mrps-11 (Ribosomal protein S11): involved in, ISS PMID:11402041
- mrps-24 (Small ribosomal subunit protein uS3m): involved in, ISS
- mrps-6 (Small ribosomal subunit protein bS6m): involved in, ISS PMID:11402041
- C24D10.6 (CHCH domain-containing protein): involved in, IEA
- mrps-35: involved in, IEA
- C39B5.6: involved in, IBA; IEA
- mrps-12 (Small ribosomal subunit protein uS12m): involved in, ISS PMID:11402041
- mrps-15 (Small ribosomal subunit protein uS15m): involved in, ISS PMID:11402041
- Y95D11A.1 (Large ribosomal subunit protein mL52): involved in, IEA
- mrps-7 (Small ribosomal subunit protein uS7m): involved in, ISS
- mrpl-51 (Large ribosomal subunit protein mL51): involved in, ISS PMID:11402041
- mrps-2 (Small ribosomal subunit protein uS2m): involved in, ISS PMID:11402041
- tsfm-1: involved in, IC PMID:12490713
- Y66D12A.7: involved in, IBA; IEA
- mrps-17 (Small ribosomal subunit protein uS17m): involved in, ISS PMID:11402041
- let-630 (Small ribosomal subunit protein mS39): involved in, IEA; IBA
- mrps-16 (Small ribosomal subunit protein bS16m): involved in, ISS PMID:11402041
- mrps-21: involved in, ISS PMID:11402041
- mrps-18B: involved in, IEA; ISS PMID:11402041
- Y41D4A.6: involved in, IBA; IEA
- mrps-18A: involved in, ISS PMID:11402041
- mrpl-34 (Large ribosomal subunit protein mL43): involved in, IEA; IBA

Genes annotated directly: involved in, IBA (18):
hars-1, iars-2, lars-2, mrpl-16, mrpl-17, mrpl-2, mrpl-21, mrpl-23, mrpl-32, mrpl-47, mrpl-48, mrpl-9, mrps-14, mrps-25, mrps-28, mrps-34, rars-2, Y119D3B.14

Further genes annotated to more specific terms (11):
gfm-1 prx-10 gars-1 mrpl-44 sars-2 yars-2 tufm-2 mrpl-58 K03B4.1 mrrf-1 F46B6.6

GO term: mitochondrial translation
The chemical reactions and pathways resulting in the formation of a protein in a mitochondrion. This is a ribosome-mediated process in which the information in messenger RNA (mRNA) is used to specify the sequence of amino acids in the protein; the mitochondrion has its own ribosomes and transfer RNAs, and uses a genetic code that differs from the nuclear code.
Identifier: GO:0032543
Synonyms: mitochondrial protein anabolism; mitochondrial protein biosynthesis; mitochondrial protein formation; mitochondrial protein synthesis; mitochondrial protein translation
Parent terms: is a translation; part of mitochondrial gene expression
Child terms with annotated genes: mitochondrial translational initiation (1); mitochondrial translational elongation (4); mitochondrial translational termination (2); tRNA aminoacylation for mitochondrial protein translation (5)
